# MP_AORTA_STENOSIS

Organism: Mus musculus
Source: MSigDB 2026.2.Mm, Mammalian Phenotype Ontology

diffuse constriction or narrowing of the aorta

Members (18):
Efemp2, Col4a2, Xrcc5, Pcdha9, Dnai1, Cpe, Cxcr4, Dll1, Gata4, Ccm2, Actn2, Sdc2, Prss12, Adamtsl2, Sap130, Gata5, Lox, Dll4

Exact source: MP:0010463
